Organism: Homo sapiens
Source: Human Phenotype Ontology gene annotations

Genes with this phenotype in their diseases (152):
- ACTN4: focal segmental glomerulosclerosis 1 (OMIM:603278)
- ANO3: dystonia 24 (OMIM:615034)
- ATL1: hereditary spastic paraplegia 3A (OMIM:182600)
- ATP1A2: migraine, familial hemiplegic, 2 (OMIM:602481)
- ATP1A3: dystonia 12 (OMIM:128235)
- ATXN10: spinocerebellar ataxia type 10 (OMIM:603516)
- BMPR2: pulmonary hypertension, primary, 1 (OMIM:178600)
- BRCA2: medulloblastoma (OMIM:155255)
- CACNA1A: episodic ataxia type 2 (OMIM:108500)
- CACNA1S: hypokalemic periodic paralysis, type 1 (OMIM:170400)
- CACNB4: episodic ataxia type 5 (OMIM:613855)
- CAV1: pulmonary hypertension, primary, 3 (OMIM:615343)
- CCM2: cerebral cavernous malformation 1 (OMIM:116860)
- CDH23 (cadherin related 23): pituitary adenoma 5 (OMIM:617540)
- CFC1: heterotaxy, visceral, 2, autosomal (OMIM:605376)
- CHRNA2 (cholinergic receptor nicotinic alpha 2 subunit): autosomal dominant nocturnal frontal lobe epilepsy 4 (OMIM:610353)
- CHRNA4: autosomal dominant nocturnal frontal lobe epilepsy 1 (OMIM:600513)
- CHRNA7: chromosome 15q13.3 microdeletion syndrome (OMIM:612001, 50%)
- CILK1: juvenile myoclonic epilepsy 10 (OMIM:617924)
- CLCN2: familial hyperaldosteronism type II (OMIM:605635)
- COL4A1: brain small vessel disease 1 with or without ocular anomalies (OMIM:175780)
- COL4A2: brain small vessel disease 2A, autosomal dominant (OMIM:614483)
- CPOX: hereditary coproporphyria (OMIM:121300)
- CRELD1: atrioventricular septal defect, susceptibility to, 2 (OMIM:606217)
- CTLA4: autoimmune lymphoproliferative syndrome due to CTLA4 haploinsufficiency (OMIM:616100)
- CTNNB1: medulloblastoma (OMIM:155255)
- DCC: mirror movements 1 (OMIM:157600)
- DCX: lissencephaly type 1 due to doublecortin gene mutation (OMIM:300067)
- DDX41: DDX41-related hematologic malignancy predisposition syndrome (OMIM:616871)
- DEPDC5: epilepsy, familial focal, with variable foci 1 (OMIM:604364)
- DLST: pheochromocytoma/paraganglioma syndrome 7 (OMIM:618475)
- DLX5 (distal-less homeobox 5): split hand-foot malformation 1 (OMIM:183600)
- DSTYK: congenital anomalies of kidney and urinary tract 1 (OMIM:610805)
- ELOVL4: spinocerebellar ataxia type 34 (OMIM:133190)
- ELP1: medulloblastoma (OMIM:155255)
- EPHB4: capillary malformation-arteriovenous malformation 2 (OMIM:618196)
- ERBB3: Familial Erythroleukemia (OMIM:133180)
- EYA1: branchiootorenal syndrome 1 (OMIM:113650); branchiootic syndrome 1 (OMIM:602588)
- FGF23: autosomal dominant hypophosphatemic rickets (OMIM:193100)
- FGFR1: hypogonadotropic hypogonadism 2 with or without anosmia (OMIM:147950)
- FH: hereditary leiomyomatosis and renal cell cancer (OMIM:150800)
- FLCN: familial spontaneous pneumothorax (OMIM:173600)
- FMR1: fragile X syndrome (OMIM:300624)
- FOXE3: aortic aneurysm, familial thoracic 11, susceptibility to (OMIM:617349)
- GABRB3: epilepsy, childhood absence, susceptibility to, 5 (OMIM:612269)
- GABRG2: febrile seizures, familial, 8 (OMIM:607681)
- GATA5: congenital heart defects, multiple types, 5 (OMIM:617912)
- GJA5: chromosome 1q21.1 deletion syndrome (OMIM:612474)
- GJA8: chromosome 1q21.1 deletion syndrome (OMIM:612474)
- GJB1: Charcot-Marie-Tooth disease X-linked dominant 1 (OMIM:302800)
- GJC2: lymphatic malformation 3 (OMIM:613480)
- GLI2: holoprosencephaly 9 (OMIM:610829); postaxial polydactyly-anterior pituitary anomalies-facial dysmorphism syndrome (OMIM:615849)
- GPR161: medulloblastoma (OMIM:155255)
- GREB1L: renal hypodysplasia/aplasia 3 (OMIM:617805)
- GRIN2A (glutamate ionotropic receptor NMDA type subunit 2A): epilepsy, focal, with speech disorder and with or without impaired intellectual development (OMIM:245570)
- HCN1 (hyperpolarization activated cyclic nucleotide gated potassium channel 1): generalized epilepsy with febrile seizures plus, type 10 (OMIM:618482)
- HNRNPDL (heterogeneous nuclear ribonucleoprotein D like): autosomal dominant limb-girdle muscular dystrophy type 1G (OMIM:609115)
- IFIH1: Aicardi-Goutieres syndrome 7 (OMIM:615846)
- IKZF1: pancytopenia due to IKZF1 mutations (OMIM:616873)
- INAVA: inflammatory bowel disease 29 (OMIM:618077)
- JAG1: Alagille syndrome due to a JAG1 point mutation (OMIM:118450)
- KIF11: microcephaly with or without chorioretinopathy, lymphedema, or impaired intellectual development (OMIM:152950)
- KIF1B: neuroblastoma, susceptibility to, 1 (OMIM:256700)
- KIF5A: amyotrophic lateral sclerosis, susceptibility to, 25 (OMIM:617921)
- KLF13: chromosome 15q13.3 microdeletion syndrome (OMIM:612001, 50%)
- KMT2B: dystonia 28, childhood-onset (OMIM:617284)
- KRIT1: cerebral cavernous malformation 1 (OMIM:116860)
- LRP5: polycystic liver disease 4 with or without kidney cysts (OMIM:617875)
- LRRK2: autosomal dominant Parkinson disease 8 (OMIM:607060)
- LRSAM1: Charcot-Marie-Tooth disease axonal type 2P (OMIM:614436)
- LZTR1: LZTR1-related schwannomatosis (OMIM:615670)
- MET: hereditary papillary renal cell carcinoma (OMIM:605074)
- MFN2: Charcot-Marie-Tooth disease type 2A2 (OMIM:609260)
- MN1: familial meningioma (OMIM:607174)
- MNX1 (motor neuron and pancreas homeobox 1): Currarino triad (OMIM:176450)
- MSH6: Lynch syndrome 5 (OMIM:614350)
- MT-ATP6: Leber hereditary optic neuropathy (OMIM:535000)
- MT-CO3: Leber hereditary optic neuropathy (OMIM:535000)
- MT-CYB: Leber hereditary optic neuropathy (OMIM:535000)
- MT-ND1: Leber hereditary optic neuropathy (OMIM:535000)
- MT-ND2: Leber hereditary optic neuropathy (OMIM:535000)
- MT-ND4: Leber hereditary optic neuropathy (OMIM:535000)
- MT-ND4L: Leber hereditary optic neuropathy (OMIM:535000)
- MT-ND5: Leber hereditary optic neuropathy (OMIM:535000)
- MT-ND6: Leber hereditary optic neuropathy (OMIM:535000)
- NF2: familial meningioma (OMIM:607174)
- NLRP12: familial cold autoinflammatory syndrome 2 (OMIM:611762)
- NPRL2: epilepsy, familial focal, with variable foci 2 (OMIM:617116)
- NPRL3: epilepsy, familial focal, with variable foci 3 (OMIM:617118)
- NR5A1: 46,XX sex reversal 4 (OMIM:617480)
- NRIP1: congenital anomalies of kidney and urinary tract 3 (OMIM:618270)
- NRL: retinitis pigmentosa 27 (OMIM:613750)
- NTN1: mirror movements 1 (OMIM:157600)
- OPA1: autosomal dominant optic atrophy, classic form (OMIM:165500)
- OTULIN: immunodeficiency 107 (OMIM:619986)
- PARN: pulmonary fibrosis and/or bone marrow failure, Telomere-related, 4 (OMIM:616371)
- PAX2: focal segmental glomerulosclerosis 7 (OMIM:616002)
- PDCD10: cerebral cavernous malformation 1 (OMIM:116860)
- PDGFB (platelet derived growth factor subunit B): familial meningioma (OMIM:607174)
- PITX1 (paired like homeodomain 1): clubfoot (OMIM:119800)
- PKD2: polycystic kidney disease 2 (OMIM:613095)
- POT1: tumor predisposition syndrome 3 (OMIM:615848)
- PRCC: hereditary papillary renal cell carcinoma (OMIM:605074)
- PRKCG: spinocerebellar ataxia type 14 (OMIM:605361)
- PROK2: hypogonadotropic hypogonadism 4 with or without anosmia (OMIM:610628)
- PROKR2: hypogonadotropic hypogonadism 3 with or without anosmia (OMIM:244200)
- PRPF31: retinitis pigmentosa 11 (OMIM:600138)
- PRPF8: retinitis pigmentosa 13 (OMIM:600059)
- PRRT2: seizures, benign familial infantile, 2 (OMIM:605751); episodic kinesigenic dyskinesia 1 (OMIM:128200)
- PTCH1 (patched 1): holoprosencephaly 7 (OMIM:610828)
- PTCH2 (patched 2): medulloblastoma (OMIM:155255)
- PTEN (phosphatase and tensin homolog): familial meningioma (OMIM:607174)
- RAD51: mirror movements 2 (OMIM:614508); mirror movements 1 (OMIM:157600)
- RANBP2: familial acute necrotizing encephalopathy (OMIM:608033)
- RBM12: schizophrenia 19 (OMIM:617629)
- RELN: familial temporal lobe epilepsy 7 (OMIM:616436)
- RORB: epilepsy, idiopathic generalized, susceptibility to, 15 (OMIM:618357)
- RPS29: Diamond-Blackfan anemia 13 (OMIM:615909)
- RTEL1: pulmonary fibrosis and/or bone marrow failure, Telomere-related, 3 (OMIM:616373)
- SCN1B: generalized epilepsy with febrile seizures plus, type 1 (OMIM:604233)
- SCN4A: hypokalemic periodic paralysis, type 1 (OMIM:170400)
- SDHB: pheochromocytoma/paraganglioma syndrome 4 (OMIM:115310)
- SGCE: myoclonic dystonia 11 (OMIM:159900)
- SHH (sonic hedgehog signaling molecule): holoprosencephaly 3 (OMIM:142945); microphthalmia, isolated, with coloboma 5 (OMIM:611638)
- SIX1: branchiootorenal syndrome 1 (OMIM:113650)
- SIX3: holoprosencephaly 2 (OMIM:157170)
- SLC12A5: epilepsy, idiopathic generalized, susceptibility to, 14 (OMIM:616685)
- SLC2A1: childhood onset GLUT1 deficiency syndrome 2 (OMIM:612126); epilepsy, idiopathic generalized, susceptibility to, 12 (OMIM:614847)
- SMAD9: pulmonary hypertension, primary, 2 (OMIM:615342)
- SMARCB1: SMARCB1-related schwannomatosis (OMIM:162091)
- SMARCC1: hydrocephalus, congenital, 5, susceptibility to (OMIM:620241)
- SMARCE1: familial meningioma (OMIM:607174)
- STAT1: Mendelian susceptibility to mycobacterial diseases due to partial STAT1 deficiency (OMIM:614892)
- SUFU: medulloblastoma (OMIM:155255); familial meningioma (OMIM:607174)
- TBK1: encephalopathy, acute, infection-induced (herpes-specific), susceptibility to, 8 (OMIM:617900)
- TENM4: tremor, hereditary essential, 5 (OMIM:616736)
- TERC: Pulmonary Fibrosis and/or Bone Marrow Failure Syndrome, Telomere-Related, 2 (OMIM:614743)
- TERT: pulmonary fibrosis and/or bone marrow failure, Telomere-related, 1 (OMIM:614742)
- TGFBR1: multiple self-healing squamous epithelioma (OMIM:132800)
- THAP1: torsion dystonia 6 (OMIM:602629)
- TICAM1: encephalopathy, acute, infection-induced (herpes-specific), susceptibility to, 6 (OMIM:614850)
- TLR3: immunodeficiency 83, susceptibility to viral infections (OMIM:613002)
- TM4SF20: specific language impairment 5 (OMIM:615432)
- TMEM151A: episodic kinesigenic dyskinesia 3 (OMIM:620245, 20/20)
- TOR1A: early-onset generalized limb-onset dystonia (OMIM:128100)
- TRPV4: Charcot-Marie-Tooth disease axonal type 2C (OMIM:606071); autosomal dominant distal hereditary motor neuronopathy 8 (OMIM:600175); scapuloperoneal spinal muscular atrophy, autosomal dominant (OMIM:181405)
- TTN (titin): tibial muscular dystrophy (OMIM:600334)
- UCHL1: Parkinson disease 5, autosomal dominant, susceptibility to (OMIM:613643)
- USP48: hearing loss, autosomal dominant 85 (OMIM:620227)
- VMA21: X-linked myopathy with excessive autophagy (OMIM:310440)
- VWF: von Willebrand disease 1 (OMIM:193400)
- WNT10B (Wnt family member 10B): split hand-foot malformation 6 (OMIM:225300)

Further genes annotated to more specific terms (1):
SMAD6

Phenotype: Typified by incomplete penetrance
Description of conditions in which not all individuals with a given genotype exhibit the disease. Penetrance is the proportion that develop disease given a lifespan of 80 years.
Identifier: HP:0003829
Synonyms: Incomplete penetrance; Reduced penetrance
Parent terms: is a Inheritance qualifier
Child terms with annotated genes: Typified by high penetrance (1)
